T52-Hippocampus Male 1W
Rattus norvegicus, Enrichr library MoTrPAC 2023

Set type: genes responding to endurance training in rat tissues
Resource: https://motrpac-data.org/

Up-regulated or higher (5):
Pnpla2 Marveld2 Rsph4a Srm Brms1

Down-regulated or lower (22):
- Gch1 (GTP cyclohydrolase 1)
- Chrnb4 (cholinergic receptor nicotinic beta 4 subunit)
- Trpm1 (transient receptor potential cation channel, subfamily M, member 1)
- Neurod4 (neuronal differentiation 4)
- Mpp4 (MAGUK p55 scaffold protein 4)
- Ddc (dopa decarboxylase)
- Cep170 (centrosomal protein 170)
- Cngb1 (cyclic nucleotide gated channel subunit beta 1)
- Isl2 (ISL LIM homeobox 2)
- Slc24a1 (solute carrier family 24 member 1)
- Gngt1 (G protein subunit gamma transducin 1)
- Atp7b (ATPase copper transporting beta)
- Alox15 (arachidonate 15-lipoxygenase)
- Aanat (aralkylamine N-acetyltransferase)
- Spacdr (sperm acrosome developmental regulator)
- Arhgap24 (Rho GTPase activating protein 24)
- Crb1 (crumbs cell polarity complex component 1)
- Lhx4 (LIM homeobox 4)
- Impg2 (interphotoreceptor matrix proteoglycan 2)
- Tph1 (tryptophan hydroxylase 1)
- Slc39a4 (solute carrier family 39 member 4)
- Gnb3 (G protein subunit beta 3)
